Organism: Danio rerio
Source: FishEnrichr library GO Biological Process 2018
Set type: genes annotated to a Gene Ontology biological process

Genes (15):
ajuba, vgll4b, amotl2a, wtip, tead3a, amot, limd1a, amotl2b, tead3b, lats2, amotl1, tead1a, tead1b, stk3, lats1

Set: hippo signaling (GO:0035329)
